# HOXB7 (homeobox B7)

Organism: Homo sapiens
Source: ChEA3 tissue library, lung
Content: genes co-expressed with the factor in samples of this tissue

Co-expressed genes (300):
RP9, NUDT22, AAMDC, CHCHD2P6, GTPBP8, C2orf76, SH2D4A, CTC-543D15.1, AP000281.1, ZNF579, DMAC2, FAM221B, RPL31P11, THTPA, SNRNP25, NHP2, TPRKB, TBCB, FKBP2, KDELR2, CAMK2A, GUSBP2, ZC3H15, RP11-467I20.3, ART4,
DNAJC8P1, FIMP1, MRPL27, GFER, GCSHP5, SNTG1, FBXL12, PHB1, CSNK2A1, RAD51, ATP5MC1, RAB6D, RPSAP26, ACCS, PSMG3, UQCRQ, NME1, MRPL58, RPL26L1, COA8, NME2, ECE2, PSMG1, RASGRF2, LAGE3,
KRT10, MRPS12, FDX2, RP5-1099D15.1, PDCD5, NENF, CH17-13I23.3, TEKT3, AVEN, SMIM15, HSD17B10, ADAM3A, UCHL3, NDUFB10, MPV17L2, TIMM10, TGFBR3L, TMEM147, YIF1A, RBMX2, SLC67A1-AS, MDH2, LSM4, PSMC4, NICOL1,
MTCH2, POP4, DMBX1, EIF6, HACD1, MRPL57, MRPS24, EBNA1BP2, NEDD8, ANAPC11, UQCRFS1, NDUFB7, SNRPD2, MRPL36, NUDT1, GADD45GIP1, PDCD6, MRPL51, SIX1, MRPL28, PSMD8, RPP40, PSMB1, PSMC3, DHRS4L2,
P4HA3, MTLN, OVCA2, RP11-302I18.1, TFPT, GTPBP4, MRPS34, SNRPC, FAHD1, PDZD11, PSMB6, NDUFB2, CDK5, EXOSC5, PSMA7, PGAM5, YAE1, TIMM23, HOXA4, MRPL17, LRR1, NDUFB9, PSMC1P1, BPHL, CTD-3035D6.1,
FXN, NDUFA13, CARHSP1, MINAR2, CBX3, PSMB3, EIF4EBP1, MRPS7, PRELID1, RP11-411B6.6, CUL2, KRT10-AS1, RP11-254G11.1, COX6B1, BUD23, PSMB5, MTX2, DHRS4, TIMM13, MRPL21, NDUFB6, GGH, ZNF593, UQCC3, AURKAIP1,
MRPL15, PSENEN, CD320, PSMA2, MRPL22, NDUFC2, DNPH1, MYDGF, ZNRD2, MRPS26, F12, RP11-423H2.1, EIF3K, DTYMK, NOSIP, BUD31, MRPL13, ERCC8, AP2S1, POLD2, CCDC124, PAFAH1B3, ERAL1, CISD3, MRPL35,
AIFM1, KRABD1, TIMM8A, POPDC3, OCIAD2, SAAL1, SNX8, BANF1, S100A3, C11orf98, MRPS9, MRPS11, NDUFV2P1, COQ3, RAN, MKKS, COXFA4, CHMP2A, PSPH, MICOS13, ELP5, EEF2KMT, NDUFA8, CINP, NDUFAB1,
TXN2, TRMT112, NLN, SRA1, XTBD1, CCT6B, RP3-461F17.3, C19orf53, NOP16, NPAS2, NAA20, SLX1B, LSM5, SLX1A, TMEM14B, PTS, MRPL48, FAM86C2P, NTHL1, PRDX4, NCOR1P1, BAD, NAA10, RP11-104G3.2, AIMP2,
PSMD7, NDST3, SPR, COA3, MRPL45, ITPA, TOMM5, NSFL1C, NOL7, TMEM205, SNRPE, CTD-2116N17.1, EXOSC8, PAM16, TSR3, MRPL34, CYC1, UTP4, NTAQ1, SLIRP, SNF8, STRA13, RPF2, PSMD14, NDUFS3,
PRR34, FAM185A, TMEM256, PTRH1, MRPL41, HYLS1, RP11-108M9.5, PMS2P5, DNAJC30, EXOSC4, NSA2, UQCC2, C19orf33, TSTD3P, RUVBL2, PPIAP21, ZNHIT2, GCAT, MDP1, ROMO1, RP11-367E12.4, NT5C3B, DDX56, HINT2, UQCC4,
EIF2S2, PSPHP1, TTC1, MRPL52, RRP36, NOL12, POLR1G, SNRPA1, ARL2, TUFM, FAM174C, CCDC167, RP11-208G20.2, TRIP13, RP11-646D13.1, IFTAP, RPA3, PHPT1, NDUFA11, RP11-475I24.9, MT-CYB, GCSH, ANXA2, GGCT, SRP19
